microRNA set: synaptic vesicle to endosome fusion (GO:0016189)
Species: Homo sapiens
Database: miEAA, GO Annotations indirect mature

microRNAs (19):
- hsa-miR-101-3p
- hsa-miR-106b-5p
- hsa-miR-124-3p
- hsa-miR-17-5p
- hsa-miR-192-5p
- hsa-miR-20a-5p
- hsa-miR-20b-5p
- hsa-miR-3152-3p
- hsa-miR-335-5p
- hsa-miR-3650
- hsa-miR-375-3p
- hsa-miR-4455
- hsa-miR-509-3p
- hsa-miR-519d-3p
- hsa-miR-5682
- hsa-miR-574-5p
- hsa-miR-585-5p
- hsa-miR-6867-5p
- hsa-miR-93-5p
